Organism: Homo sapiens
Source: DGIdb

Targets (5):
- MAPK10 (mitogen-activated protein kinase 10): inhibitor; GuideToPharmacology
- MAPK11 (mitogen-activated protein kinase 11): inhibitor; GuideToPharmacology
- MAPK14 (mitogen-activated protein kinase 14): inhibitor; ChEMBL, GuideToPharmacology
- MAPK8 (mitogen-activated protein kinase 8): inhibitor; GuideToPharmacology
- MAPK9 (mitogen-activated protein kinase 9): inhibitor; GuideToPharmacology

Compound: PAMAPIMOD
